GO term: bundle of His cell to Purkinje myocyte communication
Species: Macaca mulatta
Database: Gene Ontology annotations
Description: The process that mediates interactions between a bundle of His cell and its surroundings that contributes to the process of the bundle of His cell communicating with a Purkinje myocyte in cardiac conduction. Encompasses interactions such as signaling or attachment between one cell and another cell, between a cell and an extracellular matrix, or between a cell and any other aspect of its environment.
Identifier: GO:0086069
Synonyms: bundle of His cardiac muscle cell to Purkinje myocyte communication; ventricular conduction system cell to cell communication
Parent terms: is a cell communication involved in cardiac conduction
Child terms with annotated genes: bundle of His cell to Purkinje myocyte signaling (7); bundle of His cell to Purkinje myocyte communication by electrical coupling (1); bundle of His cell-Purkinje myocyte adhesion involved in cell communication (6)
Aspect: biological process
Evidence codes: IEA electronic annotation

Genes annotated directly (1):
- FPGT (fucose-1-phosphate guanylyltransferase): involved in, IEA

Further genes annotated to more specific terms (14):
DSG2 CACNA2D1 DSC2 DSP SCN9A SCN8A PKP2 SCN5A KCNA5 TRPM4 CTNNA3 SCN10A GJA5 JUP
